Organism: Homo sapiens
Source: Probes & Drugs

Targets (9):
- CYP1A2 (cytochrome P450 family 1 subfamily A member 2): biochemical pActivity 4.5
- FFP: biochemical pActivity 4.75
- GRIN1 (glutamate ionotropic receptor NMDA type subunit 1): biochemical pActivity 4.04
- GRIN2A (glutamate ionotropic receptor NMDA type subunit 2A): biochemical pActivity 6.2
- GRIN2B (glutamate ionotropic receptor NMDA type subunit 2B): biochemical pActivity 6.2
- GRIN2C (glutamate ionotropic receptor NMDA type subunit 2C): biochemical pActivity 6.2
- GRIN2D (glutamate ionotropic receptor NMDA type subunit 2D): biochemical pActivity 6.2
- GRIN3A (glutamate ionotropic receptor NMDA type subunit 3A): biochemical pActivity 6.2
- GRIN3B (glutamate ionotropic receptor NMDA type subunit 3B): biochemical pActivity 6.2

Compound: D-alanine
